# GOBP_ANTI_MULLERIAN_HORMONE_RECEPTOR_SIGNALING_PATHWAY

Organism: Mus musculus
Source: MSigDB 2026.2.Mm, GO biological process

anti-Mullerian hormone receptor signaling pathway

Members (5):
Amh, Amhr2, Bmpr1a, Smad1, Smad5

Exact source: GO:1990262
